Organism: Mus musculus (genes given as human orthologs)
Source: ChEA3, ENCODE ChIP-seq library
Content: genes bound by the factor in one ENCODE ChIP-seq experiment

Putative targets (1618):
AAK1, ABCA1, ABCA3, ABCB6, ABCF1, ABCF3, ABI3BP, ACBD3, ACOT9, ACOX3, ACP2, ACP6, ACSM1, ACSS2, ACTR2, ACVR2A, ACY1, ACYP2, ADAM10, ADAM1B, ADAM9, ADAT2, ADAT3, ADGRG5, ADK,
ADNP2, ADRM1, ADTRP, AEBP2, AFF1, AFTPH, AGBL5, AGFG1, AGMO, AGO3, AGRP, AHSA1, AIM2, AKAP10, AKIRIN2, AKR1B10, ALDH6A1, ALDH9A1, ALG2, ALG5, ALKBH2, ALKBH5, AMIGO3, AMZ2, ANAPC1,
ANAPC5, ANG, ANGPTL4, ANK3, ANKK1, ANKLE1, ANKRD24, ANKRD37, ANKRD40, ANKRD55, ANLN, ANTKMT, ANXA7, AOX1, AP1G1, AP1M1, AP2B1, AP3M1, APBA1, APCS, APIP, APOBR, APP, APRT, ARAP2,
ARF6, ARHGAP12, ARHGAP35, ARHGDIA, ARHGEF28, ARHGEF4, ARID1B, ARID3A, ARID5A, ARL11, ARL14, ARL5A, ARMC5, ARMCX3, ARMCX5, ARPC5L, ARRB2, ARRDC2, ARSG, ARSJ, AS3MT, ASB12, ASF1A, ASH2L, ASPSCR1,
ATAD1, ATAD5, ATF2, ATF3, ATF6, ATF6B, ATG16L2, ATIC, ATL3, ATMIN, ATOH8, ATP1B1, ATP2A3, ATP6AP2, ATP6V0A1, ATP6V0C, ATP6V0E1, ATPAF1, ATR, AXIN1, B3GALT4, B3GNT2, BAG2, BAHD1, BANF1,
BATF3, BAX, BBC3, BBS12, BCAM, BCAP29, BCDIN3D, BCL10, BCO2, BCOR, BCR, BEND6, BET1, BHLHE40, BIRC3, BIRC5, BIRC6, BLM, BLMH, BLNK, BLVRA, BMPR1B, BMX, BNIP1, BPTF,
BRD2, BRIP1, BTAF1, BTBD19, BTBD9, BTG2, C12orf57, C1GALT1C1, C1QB, CAB39L, CAD, CALCRL, CALM2, CAMK2A, CAMK2D, CASP1, CASP12, CASP4, CASP7, CASS4, CBL, CBLL1, CBX8, CCDC107, CCDC116,
CCDC122, CCDC134, CCDC142, CCDC171, CCDC175, CCDC40, CCDC77, CCDC80, CCDC88C, CCHCR1, CCL1, CCL22, CCNG2, CCNH, CCNL1, CCNQP1, CCPG1, CCR10, CCR4, CCR9, CD180, CD22, CD28, CD2AP, CD320,
CD37, CD38, CD40, CD52, CD53, CD68, CD69, CD70, CD79B, CD81, CDC42EP3, CDC42SE1, CDC42SE2, CDH5, CDH7, CDK13, CDK14, CDK19, CDK5RAP1, CDKL3, CDKL4, CDKL5, CDKN2C, CDSN, CEBPD,
CEBPZ, CELA1, CEP120, CEP164, CEP72, CEP95, CEPT1, CERCAM, CFP, CHCHD1, CHD1, CHEK1, CHEK2, CHMP2A, CHORDC1, CHPF2, CHRAC1, CHST3, CHTF8, CHUK, CIAO3, CIDEC, CIRSR, CITED2, CKS2,
CLCC1, CLDN4, CLEC12A, CLEC1A, CLIC1, CLIC5, CLINT1, CLK1, CLK3, CLN3, CLPP, CLRN2, CLTC, CMAS, CMTM8, CMTR1, CNIH3, CNOT2, CNPY1, CNPY3, CNTNAP1, COA3, COMMD7, COMMD9, COPB2,
COQ3, COX16, COX20, COX5A, COX6A1, CPNE4, CPQ, CPSF6, CPXM1, CRIM1, CRYGS, CRYZL1, CSDC2, CSK, CSN3, CSNK2A1, CTBP1, CTDNEP1, CTDSP1, CTH, CTNNA3, CTNNAL1, CTNND1, CTR9, CTSZ,
CTU2, CTXN3, CUEDC2, CUL5, CXCL10, CXCL13, CXCL5, CXCL9, CXCR5, CYRIB, CYSLTR1, DAB2, DBF4, DCAF1, DCAF17, DCBLD2, DCLRE1C, DDHD1, DDIT4L, DDX11, DDX39B, DDX3X, DDX5, DDX51, DDX6,
DECR1, DEK, DENND1B, DENND4B, DENND6A, DEPDC7, DGAT2L6, DGCR6, DGKG, DHRS13, DHRS7, DHX29, DHX30, DIMT1, DIS3L, DLEU2, DMAC2L, DMPK, DMXL2, DNAI4, DNAJA1, DNAJB14, DNAJC12, DNAJC13, DNAJC18,
DNASE1L3, DNM2, DOCK2, DOCK8, DOK1, DOK3, DPAGT1, DPH5, DRAM2, DRC8, DTD1, DTX3L, DTYMK, DUSP1, DUSP14, DUSP28, DUSP6, DUSP8, DVL3, DYNC2LI1, DYNLL1, E2F1, E2F6, EAF1, EBI3,
EBP, ECI2, EEF1A1, EEF1AKMT2, EEF1D, EEF2K, EFHD2, EFNA2, EGLN1, EGLN2, EHD3, EHD4, EHMT2, EI24, EID2B, EIF1AD, EIF3D, EIF3K, EIF3M, EIF4E, EIF4E2, EIF4EBP1, EIF5A, EIF5B, ELF1,
ELL3, ELOC, ELOVL1, ELP5, EMC7, EME2, EML3, EML6, EMP1, ENG, ENO3, ENPP1, ENTPD1, ENTR1, EOGT, EP300, EPCAM, EPDR1, EPM2AIP1, EPN1, EPPK1, EPS15, EPS15L1, ERBIN, ERCC4,
ERICH1, ESR1, ETS1, ETV1, ETV3, ETV4, ETV5, EVA1B, EWSR1, EXOC4, EXOSC8, EXTL2, EZR, F2R, F5, F9, FABP7, FABP9, FADS6, FAF1, FAHD1, FAIM, FAM107B, FAM111A, FAM124B,
FAM13A, FAM13B, FAM168A, FAM219A, FAM219B, FAM32A, FAM3C, FANCM, FAR1, FAS, FBXL19, FBXO2, FBXO30, FBXO31, FBXO5, FBXO7, FCF1, FCHSD1, FDPS, FGD2, FGD3, FGD4, FGF9, FGL2, FHIP1B,
FIS1, FKBP7, FLOT1, FLT3, FLVCR1, FNDC3A, FNDC4, FNDC7, FNIP1, FOS, FOXO3, FOXP4, FRA10AC1, FRMD6, FRS2, FRS3, FSCN1, FTSJ3, FUS, FYN, G3BP1, GAA, GAB3, GABARAPL1, GADD45B,
GADD45G, GAK, GAPDH, GBP1, GBP3, GBP7, GCAT, GCDH, GCK, GCLC, GCLM, GCN1, GDI1, GFM1, GGA2, GGN, GHITM, GIMAP5, GJA1, GJE1, GLIPR1, GLO1, GLOD4, GLS2, GLUD1,
GLYAT, GLYCTK, GMNC, GNA15, GNAI2, GNAT1, GNG2, GNG3, GNPDA1, GNS, GOLGA1, GOLGA4, GOLM1, GOLM2, GOT1, GOT2, GPAT4, GPBP1, GPM6A, GPM6B, GPR157, GPR158, GPR171, GPR18, GPR65,
GPRASP1, GRAMD1A, GRHL3, GRM6, GRPEL2, GRXCR1, GSE1, GSR, GSTA4, GSTM4, GSTM5, GSTP1, GTF2A1, GTF2F1, GTF2H2, GTF2H4, GTF2IRD2, GTF3A, GTPBP1, GUCY1A1, GYPC, GZMA, H1-10, H1-7, H2AC20,
H2BC13, H2BC14, H2BC21, H2BP2, H3C11, H3C6, H4C8, HAAO, HACD3, HACD4, HAGH, HARS1, HARS2, HASPIN, HAUS4, HCST, HEATR6, HECTD1, HECTD2, HEG1, HEMK1, HERPUD2, HES3, HFE, HIVEP1,
HMG20A, HMGA1, HMGXB3, HMOX1, HNRNPA3, HNRNPF, HNRNPH3, HOXA10, HOXA9, HPGDS, HPRT1, HSCB, HSD17B12, HSP90AB1, HSP90B1, HSPB6, HSPD1, HSPE1, HTR3B, IARS2, IBTK, ICAM4, ICAM5, ID2, IDH2,
IER3, IFIT1, IFNA4, IFNGR1, IFNLR1, IFT140, IFT43, IGBP1, IGF1, IGFALS, IGFBP2, IKBKE, IL10RB, IL12RB2, IL15, IL15RA, IL21, IL2RA, IL2RG, IL34, IL4I1, ILF2, IMPACT, IMPDH1, INF2,
ING3, INO80, IP6K3, IPCEF1, IQGAP3, IQSEC1, IRF1, IRF2BP1, IRF2BPL, IRF7, IRGC, ISCA1, ISG20L2, ITCH, ITFG2, ITGA3, ITGA4, ITGAL, JADE2, JAKMIP1, JCHAIN, JPT1, JPT2, KANSL1L, KASH5,
KAT2B, KAT6A, KATNAL1, KATNBL1, KCNC3, KCNH3, KCNK10, KCTD11, KCTD12, KCTD20, KDELR2, KDM4B, KDM5A, KEAP1, KHDRBS1, KIF18B, KIF23, KIF27, KLF10, KLHDC2, KLHL42, KLK4, KLK5, KMO, KMT5A,
KNL1, KRT25, KSR2, KY, KYNU, L2HGDH, LACC1, LAMC1, LAMP2, LAMTOR4, LASP1, LBH, LCP1, LDB3, LENG8, LEO1, LETMD1, LGR4, LIMS1, LIN28B, LIN52, LIN54, LITAF, LMNB1, LMO4,
LPAR1, LPCAT4, LPIN1, LPO, LRATD1, LRP11, LRP1B, LRP8, LRRC1, LRRC15, LRRC28, LRRC32, LRRC63, LRRC66, LRRK1, LSM14B, LSP1, LTA, LTA4H, LUC7L, LY75, LY86, LY96, LYG1, LYRM7,
LYSMD2, MACROH2A1, MAD2L1BP, MADD, MAFF, MAGED1, MALT1, MAMSTR, MAN2A1, MANF, MAP3K4, MAP4K1, MAPK6, MAPK8IP2, MAPK9, MAPKAPK3, MARCHF3, MASP2, MBLAC2, MBNL2, MBP, MBTD1, MCM5, MCOLN2, MCTS1,
MDC1, MDM2, MDN1, ME1, MED16, MED19, MED29, MEIOB, METAP1, METTL16, METTL21A, METTL25B, METTL6, METTL8, MEX3B, MFSD11, MFSD2A, MGAT4C, MIDN, MIER1, MILR1, MINK1, MIR103A2, MIR106B, MIR132,
MIR142, MIR148A, MIR210, MIR212, MIR214, MIR22, MIR25, MIR760, MIR761, MIR9-2, MIR93, MKI67, MLH1, MLIP, MLKL, MLLT11, MMADHC, MMP10, MMP12, MMP13, MMP9, MND1, MNT, MOCOS, MORC1,
MPEG1, MPND, MPP4, MPPE1, MRC1, MREG, MRM3, MRPL1, MRPL13, MRPL53, MRPS10, MRPS16, MRPS34, MS4A1, MS4A7, MSANTD2, MSH6, MSI2, MSN, MSTN, MTA2, MTARC2, MTBP, MTERF3, MTHFD1L,
MTMR4, MTPAP, MVB12B, MX1, MXI1, MYBL2, MYBPC1, MYH13, MYNN, MYO1D, MZB1, NAA30, NAB1, NAGA, NAP1L2, NAPA, NAPSA, NAXD, NCKAP1, NCOA7, NCOR2, NDC80, NDE1, NDFIP2, NDUFA12,
NDUFAF7, NDUFS7, NEAT1, NEIL3, NEK6, NEK9, NEMP2, NF2, NFKBIA, NFKBIE, NFKBIZ, NFYA, NGLY1, NIBAN1, NIBAN3, NLN, NOC4L, NOD2, NOL11, NOL9, NOLC1, NOP2, NOP56, NOS2, NOSTRIN,
NOTCH1, NOXA1, NQO1, NQO2, NR1D1, NR2C2AP, NRAS, NRM, NRROS, NRXN3, NSL1, NT5DC3, NTHL1, NUCB2, NUDT3, NUF2, NUFIP1, NUMBL, NUP160, NUP210L, NUPR1, NXPE3, OCRL, ODAD4, OLA1,
OLFM2, OPTN, OSBPL1A, OSGIN1, OTULINL, OXSM, P2RX4, P2RX6, P2RY12, P2RY13, P2RY14, P4HA3, PABPC1, PACC1, PACRG, PACSIN1, PAF1, PALM, PAMR1, PANX1, PARK7, PARP1, PARP16, PARP2, PARP3,
PARP9, PAX9, PBK, PCBP1, PCDH12, PCGF5, PCP4, PCTP, PCYOX1L, PCYT1A, PDCL, PDE3B, PDE8A, PDGFA, PDGFC, PDGFRA, PDK3, PDS5A, PDXDC1, PELP1, PEPD, PEX3, PEX7, PF4, PFDN1,
PFKL, PFN1, PGAM2, PGAP6, PGP, PGPEP1, PGPEP1L, PGRMC2, PHF21B, PHLDA1, PHLDB3, PHYH, PICALM, PIGB, PIGK, PIGP, PIGS, PIGV, PIK3C3, PIK3R6, PIM2, PINX1, PIP4P1, PIP4P2, PIP5K1C,
PISD, PKD1, PKN2, PKP3, PLA2G10, PLA2G2C, PLA2G6, PLAC1, PLBD2, PLCG2, PLD2, PLEKHB1, PLEKHG2, PLEKHH3, PLEKHM1, PLEKHM3, PLPP1, PLSCR1, PLTP, PMEPA1, PMF1, PMPCA, PNPLA8, PNRC2, POFUT4,
POGLUT2, POLD3, POLD4, POLG, POLG2, POLI, POLM, POLR1A, POLR1H, POLR1HASP, POLR2C, POLR2I, POLR3C, POLR3D, POLR3E, POLR3G, POM121, POMP, PON3, POU2AF1, PPIG, PPIL4, PPIL6, PPM1A, PPM1F,
PPM1K, PPM1M, PPP1R10, PPP1R11, PPP1R16B, PPP1R18, PPP1R21, PPP2CB, PPP2R1B, PPP6R3, PRDX1, PRKAG2, PRKCB, PRKCD, PRKCG, PRKN, PRKX, PRMT5, PRPS1L1, PRXL2C, PSD4, PSIP1, PSMA1, PSMA3, PSMA5,
PSMA7, PSMB3, PSMB8, PSMB9, PSMC3, PSMC3IP, PSMC5, PSMD1, PSMD7, PSME2, PSMG1, PSMG4, PTAFR, PTCD3, PTDSS1, PTER, PTGES3, PTK2, PTOV1, PTPN3, PTPRA, PUS10, PXN, PYURF, QRICH1,
QSER1, RAB11A, RAB30, RAB31, RAB34, RAB3B, RAB40C, RAB9A, RABEP1, RABGGTB, RAC2, RAD21L1, RAD23A, RAD51AP1, RAD52, RAD9B, RAI1, RANBP9, RAP1B, RAPGEF6, RASAL1, RASAL3, RASGRP3, RASGRP4, RASSF2,
RB1, RB1CC1, RBBP7, RBL2, RBM27, RBM28, RBM43, RBM45, RBM47, RBMXL1, RC3H1, RCBTB1, RCSD1, RDM1, RECQL5, REEP2, REEP5, RENBP, RFTN1, RGS9, RHBDD3, RHEB, RHOB, RHOBTB2, RHOG,
RHOQ, RHOT2, RINL, RIPOR3, RIT1, RLBP1, RMI2, RMRP, RNASE4, RNF103, RNF115, RNF166, RNF168, RNF182, RNF183, RNF32, RNF34, RNPS1, RNU11, ROBO3, ROM1, RPH3A, RPL22L1, RPL39L, RPL8,
RPLP2, RPPH1, RPS11, RPS19BP1, RPS29, RPS4X, RREB1, RRM2, RRP1, RSBN1L, RSL24D1, RTF2, RTN3, RTN4RL2, RUFY1, RUNX1, RUVBL1, RYR3, S100A10, S100A11, S1PR1, SAC3D1, SACM1L, SAMD1, SAP30BP,
SAV1, SBF2, SCAF11, SCAMP4, SCARB1, SCARB2, SCARNA2, SCN2A, SCPEP1, SCRN3, SCRT1, SCRT2, SDC4, SEC16B, SEC22B, SEC24C, SEC24D, SEC61B, SECISBP2, SECISBP2L, SELENOP, SELPLG, SEMA4C, SENP8, SERINC3,
SERPINB9, SESN3, SETBP1, SETDB2, SETX, SGCB, SGK3, SGO1, SGTB, SH2D7, SH3BGRL2, SHC4, SHLD2, SIK1, SIRPA, SIRT6, SIVA1, SKIDA1, SLAIN1, SLC10A7, SLC11A1, SLC14A1, SLC16A1, SLC16A6, SLC17A5,
SLC17A9, SLC18A1, SLC22A15, SLC25A10, SLC25A28, SLC25A31, SLC25A33, SLC25A37, SLC25A40, SLC25A45, SLC25A5, SLC25A51, SLC26A1, SLC30A1, SLC30A4, SLC30A7, SLC34A3, SLC35B2, SLC35F2, SLC37A3, SLC38A7, SLC38A9, SLC39A13, SLC39A4, SLC40A1,
SLC43A1, SLC43A2, SLC44A1, SLC66A3, SLC6A8, SLC71A1, SLC7A7, SLC7A9, SLCO5A1, SLTM, SMAD3, SMARCC2, SMIM3, SMPD2, SMUG1, SNAI3, SNAPIN, SND1, SNHG5, SNORA17B, SNORA2B, SNORA52, SNORA5C, SNORD17, SNORD45C,
SNORD67, SNORD71, SNRNP35, SNRNP70, SNRPC, SNX10, SNX13, SNX14, SNX2, SNX20, SNX25, SNX3, SNX32, SNX6, SNX8, SOCS3, SOCS5, SOD1, SOD2, SORD, SOSTDC1, SP110, SPAG11A, SPAG5, SPAG9,
SPATA13, SPG11, SPI1, SPIB, SPIN4, SPP1, SPR, SPTA1, SQSTM1, SRD5A3, SRGN, SRL, SRP14, SRRM1, SRRM2, SRSF2, SRSF7, SS18L1, SSBP4, SSPOP, SSR3, ST7, STAG1, STAMBPL1, STAT1,
STAT3, STBD1, STIM2, STK24, STK40, STRADB, STUB1, STX11, STX16, STX5, SUFU, SUMF2, SUOX, SURF1, SURF2, SUSD2, SYCE1L, SYNE2, SYNJ1, SYNPO, SYPL2, SYT17, SYT2, SYTL1, TACC2,
TANK, TAP1, TAP2, TAPBP, TAS1R1, TATDN3, TAX1BP1, TBC1D16, TBC1D21, TBC1D31, TBC1D5, TBCB, TBK1, TBL1XR1, TBP, TCEAL9, TCF12, TCF19, TCF4, TCHHL1, TEC, TEFM, TELO2, TEX10, TFAP4,
TFEC, TFRC, THBS3, THEMIS2, THUMPD2, TIA1, TICAM1, TIGD5, TIGIT, TIMM10, TIMM50, TIPARP, TIRAP, TK2, TLE3, TLE6, TLK2, TLNRD1, TLR3, TLR4, TLR9, TM2D2, TM2D3, TMA16, TMC1,
TMC7, TMCO1, TMED1, TMEM100, TMEM102, TMEM106A, TMEM123, TMEM126A, TMEM140, TMEM147, TMEM14C, TMEM164, TMEM167A, TMEM17, TMEM175, TMEM179, TMEM179B, TMEM209, TMEM222, TMEM231, TMEM242, TMEM243, TMEM26, TMEM33, TMEM37,
TMEM40, TMEM42, TMEM45A, TMEM50B, TMEM51, TMEM87B, TMEM97, TMIGD1, TMOD2, TMOD3, TMSB4X, TMX2, TNF, TNFRSF8, TNFSF10, TNFSF14, TNNI2, TNPO1, TNRC18, TNRC6A, TOB2, TOMM20, TOMM6, TPBG, TPM4,
TPT1, TRAF3IP3, TRAK2, TREM1, TREML2, TREML4, TRERF1, TRIB3, TRIM25, TRIM35, TRIM37, TRIM39, TRIM40, TRIM41, TRIM44, TRMT61B, TRUB1, TSC2, TSC22D4, TSLIG1, TSLIG3A, TSPAN3, TSPAN32, TSR2, TTC1,
TTC19, TTC27, TTC28, TTC3, TTC39C, TTLL4, TTPAL, TUBA1C, TUBB2A, TUG1, TUSC3, TWF2, TXLNB, TXNDC9, TYRO3, TYW5, UAP1L1, UBALD2, UBB, UBC, UBE2A, UBE2E1, UBE2E2, UBE2E3, UBE2I,
UBE2K, UBE2V1, UBE3D, UBXN10, UBXN4, UCK2, UCN, UFL1, UGT1A5, UHRF1, ULK2, UPF3B, URM1, USP10, USP14, USP19, UTP14A, UTP3, UTP4, UXT, VANGL1, VANGL2, VAPA, VARS1, VAT1,
VAV1, VCP, VCPKMT, VDAC1, VEGFA, VIPAS39, VPS13A, VPS18, VPS25, VPS29, VPS4B, VPS51, VRK1, WAC, WBP4, WDFY4, WDR41, WDR62, WDR74, WHAMM, WNT10A, WNT10B, WRN, WSB1, WSCD1,
WTAP, WWTR1, XCL1, XIRP1, XK, XPOT, XRCC4, XRCC5, YJU2, YJU2B, YPEL2, YPEL3, YTHDF2, YWHAG, ZBTB18, ZBTB6, ZC3H12A, ZDHHC21, ZDHHC8, ZER1, ZFAND2A, ZFAND3, ZFAND5, ZFAND6, ZFAT,
ZFP1, ZFP14, ZFP3, ZFP36L1, ZFP91, ZHX2, ZHX3, ZKSCAN1, ZMIZ1, ZMYND8, ZNF148, ZNF235, ZNF318, ZNHIT3, ZNRF3, ZSWIM4, ZSWIM7, ZWINT

Experiment (factor, cell type, genome): MAFK CH12LX MM9
